hydroxypyruvate isomerase activity
Sus scrofa, Gene Ontology annotations

Catalysis of the reaction: 3-hydroxypyruvate = 2-hydroxy-3-oxopropanoate.

Identifier: GO:0008903
Parent terms: is a intramolecular oxidoreductase activity, interconverting aldoses and ketoses
Aspect: molecular function
Evidence codes: IBA biological aspect of ancestor; IEA electronic annotation

Genes annotated directly (1):
- HYI (hydroxypyruvate isomerase (putative)): enables, IEA; IBA
